Organism: Mus musculus
Source: miEAA, KEGG mature

microRNAs (137):
mmu-let-7b-5p, mmu-miR-10a-5p, mmu-miR-10b-5p, mmu-miR-1187, mmu-miR-1192, mmu-miR-1195, mmu-miR-1199-5p, mmu-miR-122-5p, mmu-miR-124-3p, mmu-miR-125b-5p, mmu-miR-1264-3p, mmu-miR-126a-5p, mmu-miR-128-3p, mmu-miR-129-5p, mmu-miR-133a-3p, mmu-miR-141-3p, mmu-miR-145a-5p, mmu-miR-149-5p, mmu-miR-150-5p, mmu-miR-155-5p, mmu-miR-15a-5p, mmu-miR-16-5p, mmu-miR-17-5p, mmu-miR-181a-5p, mmu-miR-188-3p,
mmu-miR-1894-5p, mmu-miR-1897-5p, mmu-miR-1904, mmu-miR-190a-5p, mmu-miR-1912-3p, mmu-miR-1955-5p, mmu-miR-195a-5p, mmu-miR-1b-5p, mmu-miR-200a-3p, mmu-miR-204-5p, mmu-miR-205-5p, mmu-miR-206-3p, mmu-miR-208a-3p, mmu-miR-208b-3p, mmu-miR-210-3p, mmu-miR-214-3p, mmu-miR-24-3p, mmu-miR-26a-5p, mmu-miR-27a-3p, mmu-miR-27b-3p, mmu-miR-290a-5p, mmu-miR-292a-5p, mmu-miR-297a-5p, mmu-miR-29b-1-5p, mmu-miR-302a-3p,
mmu-miR-3057-3p, mmu-miR-3065-5p, mmu-miR-3089-5p, mmu-miR-3090-3p, mmu-miR-3097-3p, mmu-miR-3098-3p, mmu-miR-3098-5p, mmu-miR-30e-5p, mmu-miR-3105-3p, mmu-miR-324-5p, mmu-miR-326-3p, mmu-miR-329-3p, mmu-miR-335-3p, mmu-miR-338-5p, mmu-miR-339-5p, mmu-miR-340-5p, mmu-miR-342-5p, mmu-miR-343, mmu-miR-344-3p, mmu-miR-344d-3p, mmu-miR-344e-3p, mmu-miR-344f-5p, mmu-miR-3470b, mmu-miR-3473c, mmu-miR-34a-5p,
mmu-miR-34b-5p, mmu-miR-362-3p, mmu-miR-362-5p, mmu-miR-3963, mmu-miR-410-3p, mmu-miR-411-5p, mmu-miR-425-5p, mmu-miR-429-3p, mmu-miR-448-5p, mmu-miR-449a-5p, mmu-miR-452-3p, mmu-miR-466a-5p, mmu-miR-466b-3p, mmu-miR-466c-3p, mmu-miR-466d-5p, mmu-miR-466e-5p, mmu-miR-466f-3p, mmu-miR-466g, mmu-miR-466h-5p, mmu-miR-466i-3p, mmu-miR-466i-5p, mmu-miR-466j, mmu-miR-466k, mmu-miR-466l-5p, mmu-miR-466m-3p,
mmu-miR-466m-5p, mmu-miR-466n-5p, mmu-miR-466o-3p, mmu-miR-466p-3p, mmu-miR-466p-5p, mmu-miR-466q, mmu-miR-467f, mmu-miR-495-3p, mmu-miR-497a-5p, mmu-miR-499-5p, mmu-miR-503-5p, mmu-miR-504-5p, mmu-miR-5110, mmu-miR-5113, mmu-miR-5127, mmu-miR-532-3p, mmu-miR-540-3p, mmu-miR-541-5p, mmu-miR-669a-3-3p, mmu-miR-669a-3p, mmu-miR-669c-3p, mmu-miR-669f-3p, mmu-miR-669g, mmu-miR-669h-3p, mmu-miR-669k-3p,
mmu-miR-669m-5p, mmu-miR-669o-3p, mmu-miR-687, mmu-miR-692, mmu-miR-697, mmu-miR-702-3p, mmu-miR-709, mmu-miR-717, mmu-miR-758-3p, mmu-miR-761, mmu-miR-7b-5p, mmu-miR-9-5p

microRNA set: Hedgehog signaling pathway
